FEV (FEV transcription factor, ETS family member)
Homo sapiens, ChEA3 tissue library, lung

Content: genes co-expressed with the factor in samples of this tissue

Co-expressed genes (300):
PCDH8, GRIK3, SCRT1, KCNQ2, HOXD9, TMEM179, HOXD11, PRPH, AC138647.1, SULT4A1, TCEAL5, KIF1A, SHISA7, CACNG5, KIF5A, CASR, LHFPL4, HOXD3, CCL1, TUBA1A, ATF5, SELENOV, RP11-96L14.8, TRPC5, SLC17A6,
ACTL6B, BEX1, CHRM4, OLFM1, ATP2B3, FRAS1, CACNA1B, C2CD4C, KIF26A, HAPLN2, SYT6, BRME1, TMEM132E, GRM8, PNMA3, AP000322.53, CH507-396I9.3, AC005307.3, ANKRD63, OR10AE3P, GAL3ST3, RP11-474G23.1, CALR3, PITX3, RP11-49P4.7,
UNCX, CDH22, FXYD6, GRK1, NPY, ATXN7L2, FOXN4, DDX12P, KIF4B, C1QL4, ACTL8, AC006486.9, GPHN, CHD5, RAD54L, CTD-2139B15.1, VAX2, RIPPLY2, SNAP25, OR8B9P, ZNRF2P3, H2BC13, RAD51AP1, CARMIL3, CHRNB2,
KCNK15, RP11-109L13.5, AC145212.1, NRXN2, DLGAP3, NCAPD3, CDCA8, FOXO6, RIMS3, ADRA2C, ACAD9, AC006538.4, TROAP, CT62, BSN, RTEL1, CRHR1, WDR70, CNTNAP5, AURKB, VSIG8, LHX2, SRSF10, RRP7BP, MSH2,
HJURP, CDK5R2, DHX37, GBX2, TUBGCP3, SLC8A2, ADCY1, H2AC3P, AC093838.4, KHDC4, CTB-60B18.22, CTPS1, RAB39A, HCN3, DAP3, H2AC10P, LRPPRC, EZH2, EMX1, H2AC11, AF131216.1, SLC7A3, RBM15, RFC5, H1-0,
CDCA3, AC018712.2, H3C8, GDAP1L1, RP5-862P8.3, BOLA2P1, KIFC1, MEST, ZNF775, KLF2P3, CRH, MTCL3, RP11-475E11.9, H2BC7, NASP, NCAN, UNC13A, TP73, EXOSC3, CTB-14A14.2, DLL3, HES3, NCAPG2, CHTF18, PTCD3,
GFY, HOXD10, NKAIN1, ID3, UBE2S, HNRNPA2B1, RPS6KB2, KCNC1, ABCC11, DAMA-236L13.20, DSCAML1, EMG1, WDR4, RIMBP2, IGHMBP2, RCC1, TRMT11, FANCA, CCDC92B, SLC45A1, SMG5, DDN, BRSK2, PRKDC, CLSTN2,
RP11-22B23.1, CEP85, TMEM63C, GARIN5A, ZDHHC22, DISP3, DNAJC11, GATA4, ST7L, RNGTT, RBM19, GPR19, UBE2C, C19orf81, RBM39, H2BC4, DDX27, CCR10, UFSP1, ISYNA1, DPYSL5, RFC3, CRMP1, SYCP2L, LRFN5,
PANK4, TEKT4P2, CKS1B, H2BC15, ADGRF3, TAF13, UNC93B4, MYO19, ADAM22, H1-10, AC004987.10, PHF20, FAM163B, CCDC177, MECR, PPAN, CDX2, CNTFR, TMEM178B, USP39, RP11-656G20.1, LNP1, RP1-169K13.3, RP11-33B1.1, PMS2P4,
SLC6A17, TMEM151B, CCDC142, SPTBN4, RP11-1021N1.1, RMND1, TCHH, GJB7, PAX3, MAGOHB, PPP6R3, PEX14, AL121578.7, H4C3, RPRML, CKB, ARHGEF39, RP11-53M11.5, MPPED1, SYP, IFT80, NAGS, MYBBP1A, KREMEN2, RP11-77K12.1,
DNAAF19, IGF2BP3, RP11-977G19.10, CCDC140, GRIK5, MELK, ST8SIA2, APLP1, ZNF786, RPS21, HCG4P5, THSD7B, FIGNL2, FAM181A, HOXA11, AJM1, GAPDH, DNMT1, UBE2T, PSMD1, B3GAT1, RAD1, DBF4B, MAP3K14, KLF14,
CCDC137, RP11-262H14.5, PIBF1, MCM3, TRAIP, ANP32E, IQGAP3, MEOX1, KCTD13, TRPM2, RRM2, PPM1E, WT1, USP21, VENTXP5, PKMYT1, GNG3, FSD1, NOP2, TMEM198, FAM117A, TAF2, SACK1D, ARMH4, LHX3
